# regulation of protein complex assembly (GO:0043254)

Organism: Caenorhabditis elegans
Source: WormEnrichr library GO Biological Process AutoRIF
Set type: genes linked to the term through PubMed papers that mention both

Genes (99):
hal-2 ham-3 bub-1 eif-3.L dli-1 hal-3 oma-2 dyf-11 cdk-1 unc-15 swsn-4 nab-1 mel-28 fzy-1 daf-4 unc-96 syd-2 dyf-19 oxa-1 csn-6 lev-11 mbk-2 fbf-1 lin-14 npp-8
xbp-1 xbx-1 zyg-1 lin-41 nhl-2 pie-1 B0280.11 tpxl-1 wdr-46 lem-2 ego-1 oma-1 bli-5 gld-2 npp-19 unc-97 sao-1 pat-10 eif-3.K zen-4 drh-3 nra-4 swsn-2.2 smo-1 syg-1
let-23 sma-6 klp-19 ain-1 atf-6 ulp-1 atx-2 syd-1 unc-52 let-711 uaf-2 spn-4 cdk-2 unc-98 wago-4 skp-1 ceh-32 daf-19 taf-4 lig-4 cgh-1 rad-23 cki-2 cccp-1 lin-3
mab-21 klp-7 ceh-18 meg-1 sfa-1 gmn-1 sft-1 che-3 arf-6 gei-17 pek-1 nra-2 daf-16 him-3 skr-1 csn-5 bli-4 syp-1 mus-101 sel-10 hsf-1 ykt-6 athp-2 skn-1
